# regulation of oxidative stress-induced intrinsic apoptotic signaling pathway

Organism: Bos taurus
Source: Gene Ontology annotations
Aspect: biological process
Evidence codes: IEA electronic annotation

Any process that modulates the frequency, rate or extent of an oxidative stress-induced intrinsic apoptotic signaling pathway.

Genes annotated directly (2):
- P4HB (prolyl 4-hydroxylase subunit beta): involved in, IEA
- UBQLN1 (ubiquilin 1): involved in, IEA

Further genes annotated to more specific terms (18):
- PRKN (parkin RBR E3 ubiquitin protein ligase)
- VNN1 (vanin 1)
- MAPK7 (mitogen-activated protein kinase 7)
- NOL3 (nucleolar protein 3)
- SIRT1 (sirtuin 1)
- NFE2L2 (NFE2 like bZIP transcription factor 2)
- NME5 (NME/NM23 family member 5)
- HSPB1 (heat shock protein family B (small) member 1)
- PARK7 (Parkinsonism associated deglycase)
- IL10 (interleukin 10)
- AKT1 (AKT serine/threonine kinase 1)
- HIF1A (hypoxia inducible factor 1 subunit alpha)
- SFPQ (splicing factor proline and glutamine rich)
- PPIA (peptidylprolyl isomerase A)
- BAG5 (BAG cochaperone 5)
- FBXW7 (F-box and WD repeat domain containing 7)
- WNT1 (Wnt family member 1)
- PYCR1 (pyrroline-5-carboxylate reductase 1)

Identifier: GO:1902175
Synonyms: regulation of intrinsic apoptotic signaling pathway in response to oxidative stress
Parent terms: is a regulation of intrinsic apoptotic signaling pathway
Regulates: regulates intrinsic apoptotic signaling pathway in response to oxidative stress
Child terms with annotated genes: negative regulation of oxidative stress-induced intrinsic apoptotic signaling pathway (15); positive regulation of oxidative stress-induced intrinsic apoptotic signaling pathway (3); regulation of oxidative stress-induced neuron intrinsic apoptotic signaling pathway (8); regulation of intrinsic apoptotic signaling pathway in response to hydrogen peroxide (2)
